Organism: Rattus norvegicus
Source: Gene Ontology annotations
Aspect: biological process
Evidence codes: IEA electronic annotation; ISO sequence orthology

Genes annotated directly (3):
- Rreb1 (ras responsive element binding protein 1): involved in, IEA; ISO
- Rtn4 (reticulon 4): involved in, ISO
- Zfp703 (zinc finger protein 703): involved in, IEA; ISO

Genes annotated directly: acts upstream of or within, ISO (5):
- Agap2 (ArfGAP with GTPase domain, ankyrin repeat and PH domain 2)
- Mst1 (macrophage stimulating 1)
- Kdm5b (lysine demethylase 5B)
- Ccnd1 (cyclin D1)
- Iqgap3 (IQ motif containing GTPase activating protein 3)

GO term: positive regulation of mammary gland epithelial cell proliferation
Any process that activates or increases the rate or extent of mammary gland epithelial cell proliferation.
Identifier: GO:0033601
Synonyms: up regulation of mammary gland epithelial cell proliferation; up-regulation of mammary gland epithelial cell proliferation; upregulation of mammary gland epithelial cell proliferation
Parent terms: is a regulation of mammary gland epithelial cell proliferation; is a positive regulation of epithelial cell proliferation; is a positive regulation of developmental process; is a positive regulation of multicellular organismal process
Regulates: positively regulates mammary gland epithelial cell proliferation
